Gene list: 1,1-dimethylbutyl-1-deoxy-Delta(9)-THC
Species: Homo sapiens
Database: Harmonizome dataset CTD Gene-Chemical Interactions
Link: http://ctdbase.org/detail.go?type=chem&acc=C432747
Set type: chemical
Association: gene-chemical associations by manual literature curation
Measurement: association by literature curation

Genes (8):
ARRB2, CNR2, IL10, IL12B, KDR, MAPK1, MAPK3, VEGFA
